# letrozole

Organism: Homo sapiens
Source: Harmonizome dataset CTD Gene-Chemical Interactions
Set type: chemical
Association: gene-chemical associations by manual literature curation
Measurement: association by literature curation

A triazole that has formula C17H11N5. (Chemical Entities of Biological Interest Ontology, CHEBI_6413)

Genes (30):
CCND1 CCND2 CDKN1A CYCS CYP19A1 CYP51A1 EIF4EBP1 ELK1 FSHB GRB2 LHB LIF MAP2K1 MAP2K2 MAPK1 MAPK3 MKI67 MMP2 MMP9 MTOR MYC PECAM1 PGR RAF1 RB1
RPS6 RPS6KA1 SHC1 SLC22A2 TERT

Link: http://ctdbase.org/detail.go?type=chem&acc=C067431
